# vascular disease

Organism: Drosophila melanogaster
Source: Alliance of Genome Resources disease annotations
Further genes annotated only to more specific terms: 1198
Evidence codes: IEA electronic annotation

A cardiovascular system disease that primarily affects the blood vessels which includes the arteries, veins and capillaries that carry blood to and from the heart.

Associated genes (31):
- CG18417 (uncharacterized protein): marker via orthology, IEA based on CPB2 (Hsa)
- Gel (Gelsolin): implicated via orthology, IEA based on GSN (Hsa)
- CG32264 (uncharacterized protein): implicated via orthology, IEA based on PHACTR1 (Hsa)
- CG8560 (uncharacterized protein): marker via orthology, IEA based on CPB2 (Hsa)
- Mmp2 (Matrix metalloproteinase 2): implicated via orthology, IEA based on MMP14 (Hsa)
- Glo1 (Glyoxalase 1): implicated via orthology, IEA based on GLO1 (Hsa)
- CG32379 (uncharacterized protein): marker via orthology, IEA based on CPB2 (Hsa)
- CG8539 (uncharacterized protein): marker via orthology, IEA based on CPB2 (Hsa)
- CG4408 (uncharacterized protein): marker via orthology, IEA based on CPB2 (Hsa)
- CG2915 (uncharacterized protein): marker via orthology, IEA based on CPB2 (Hsa)
- Cdc14 (Cell division cycle 14): implicated via orthology, IEA based on CDC14 (Sce)
- Timp (Tissue inhibitor of metalloproteases): marker via orthology, IEA based on Timp1 (Rno)
- Ance (Angiotensin converting enzyme): implicated via orthology, IEA based on Ace (Rno)
- CG8563 (uncharacterized protein): marker via orthology, IEA based on CPB2 (Hsa)
- Pdcd4 (Programmed cell death 4): marker via orthology, IEA based on Pdcd4 (Rno)
- Acer (Angiotensin-converting enzyme-related): implicated via orthology, IEA based on Ace (Rno)
- CG34355 (uncharacterized protein): implicated via orthology, IEA based on THBD (Hsa)
- CG3108 (uncharacterized protein): marker via orthology, IEA based on CPB2 (Hsa)
- vkg (viking): implicated via orthology, IEA based on COL4A1 (Hsa)
- knk (knickkopf): implicated via orthology, IEA based on THBD (Hsa)
- CG42264 (uncharacterized protein): marker via orthology, IEA based on CPB2 (Hsa)
- CG17633 (uncharacterized protein): marker via orthology, IEA based on CPB2 (Hsa)
- Delta (delta): implicated via orthology, IEA based on Dll4 (Rno)
- qua (quail): implicated via orthology, IEA based on GSN (Hsa)
- Gprk1 (G protein-coupled receptor kinase 1): marker via orthology, IEA based on Grk2 (Rno)
- Nos (Nitric oxide synthase): implicated via orthology, IEA based on NOS3 (Hsa)
- Col4a1 (Collagen type IV alpha 1): implicated via orthology, IEA based on COL4A1 (Hsa)
- CG8562 (uncharacterized protein): marker via orthology, IEA based on CPB2 (Hsa)
- emc (extra macrochaetae): marker via orthology, IEA based on Id2 (Rno)
- CG4017 (uncharacterized protein): marker via orthology, IEA based on CPB2 (Hsa)
- Epac (Exchange protein directly activated by cAMP): marker via orthology, IEA based on Rapgef3 (Rno)

Identifier: DOID:178
Synonyms: vascular diseases; vascular disorder; vascular tissue disease
Parent terms: is a cardiovascular system disease
Child terms with annotated genes: artery disease (898); ischemic colitis (1); thrombosis (57); STING-associated vasculopathy with onset in infancy (1); retinal vasculopathy with cerebral leukodystrophy (1); hereditary arterial and articular multiple calcification syndrome (27); anterior ischemic optic neuropathy (11); varicocele (8); capillary disease (14); retinal vascular disease (129); hepatic vascular disease (48); ischemia (660); peripheral vascular disease (159); scimitar syndrome (2); vascular hemostatic disease (110); cerebrovascular disease (569); vasculitis (95); vein disease (48); Embolism and Thrombosis (63); Aneurysm (57); Reperfusion Injury (172); Angiomatosis (7); Veno-Occlusive Disease (2); Vascular Tissue Neoplasms (94); Myocardial Ischemia (312); vascular skin disease (75)
